Organism: Homo sapiens
Source: Alliance of Genome Resources disease annotations
Evidence codes: IAGP association of genotype and phenotype

Associated genes (1):
- RXYLT1 (ribitol xylosyltransferase 1): implicated, IAGP

Disease: congenital muscular dystrophy-dystroglycanopathy type A10
A congenital muscular dystrophy-dystroglycanopathy type A that has material basis in homozygous or compound heterozygous mutation in RXYLT1 on 12q14.2.
Identifier: DOID:0111239
Synonyms: Congenital muscular dystrophy-dystroglycanopathy with brain and eye anomalies, type A10; MDDGA10; Muscular Dystrophy-Dystroglycanopathy (congenital with brain and eye anomalies), Type A, 10
Parent terms: is a congenital muscular dystrophy-dystroglycanopathy type A
